Disease: spinocerebellar ataxia, autosomal recessive 25
Species: Homo sapiens
Database: GenCC gene-disease validity submissions
Identifier: MONDO:0033115

Genes (1):
- ATG5 (autophagy related 5): limited (autosomal recessive, Ambry Genetics); limited (autosomal recessive, ClinGen) PMID:11266458 PMID:26812546; limited (autosomal recessive, Labcorp Genetics (formerly Invitae)) PMID:26812546; moderate (autosomal recessive, PanelApp Australia) PMID:16625204 PMID:26812546
